Organism: Canis lupus familiaris
Source: Gene Ontology annotations
Aspect: cellular component
Evidence codes: IBA biological aspect of ancestor; IDA direct assay; IEA electronic annotation; ISS sequence or structural similarity

Genes annotated directly (8):
- RAB7A (RAB7A, member RAS oncogene family): located in, ISS; IEA
- PRKACA (protein kinase cAMP-activated catalytic subunit alpha): is active in, IEA
- RAB5A (RAB5A, member RAS oncogene family): located in, IDA (part of liver) PMID:14741744
- PLIN5 (perilipin 5): is active in, IBA | located in, IEA | part of, IEA
- CIDEC (cell death inducing DFFA like effector c): is active in, IBA; IEA | located in, IEA
- DGAT2 (diacylglycerol O-acyltransferase 2): colocalizes with, IEA | located in, IEA
- DHRSX (dehydrogenase/reductase X-linked): is active in, IEA | located in, IEA
- CIDEA (cell death inducing DFFA like effector a): colocalizes with, IEA | is active in, IBA | located in, IEA

Genes annotated directly: located in, IEA (52):
- FAF2 (Fas associated factor family member 2)
- LOC476445 (interferon-inducible GTPase 5-like)
- VPS13A (vacuolar protein sorting 13 homolog A)
- RNF213 (ring finger protein 213)
- RSAD2 (radical S-adenosyl methionine domain containing 2)
- ALOXE3 (arachidonate lipoxygenase 3)
- ALOX5 (arachidonate 5-lipoxygenase)
- TMEM135 (transmembrane protein 135)
- EHD1 (EH domain containing 1)
- ALOX15B (arachidonate 15-lipoxygenase type B)
- VPS13C (vacuolar protein sorting 13 homolog C)
- PLIN4 (perilipin 4)
- TAOK3 (TAO kinase 3)
- RAB5C (RAB5C, member RAS oncogene family)
- IRAK1 (interleukin 1 receptor associated kinase 1)
- GBF1 (golgi brefeldin A resistant guanine nucleotide exchange factor 1)
- PISD (phosphatidylserine decarboxylase)
- ZW10 (zw10 kinetochore protein)
- RAB18 (RAB18, member RAS oncogene family)
- BSCL2
- ALOX12B (arachidonate 12-lipoxygenase, 12R type)
- LPCAT2 (lysophosphatidylcholine acyltransferase 2)
- VCP (valosin containing protein)
- C18orf32
- TMT1A (thiol methyltransferase 1A)
- ALOX12 (arachidonate 12-lipoxygenase, 12S type)
- PNPLA4 (patatin like phospholipase domain containing 4)
- ANKS4B (ankyrin repeat and sterile alpha motif domain containing 4B)
- ALOX15 (arachidonate 15-lipoxygenase)
- GIMAP7 (GTPase, IMAP family member 7)
- CKAP4 (cytoskeleton associated protein 4)
- NSDHL (NAD(P) dependent 3-beta-hydroxysteroid dehydrogenase NSDHL)
- SPART (spartin)
- C19orf12
- A0A8I3NKA3
- ZFYVE1 (zinc finger FYVE-type containing 1)
- HILPDA
- APOB (apolipoprotein B)
- LDAH
- AIFM2 (AIF family member 2)
- SMPD1 (sphingomyelin phosphodiesterase 1)
- STARD13
- HSD3B7 (hydroxy-delta-5-steroid dehydrogenase, 3 beta- and steroid delta-isomerase 7)
- GIMAP2 (GTPase, IMAP family member 2)
- BCAP31 (B cell receptor associated protein 31)
- TRAF6 (TNF receptor associated factor 6)
- HSD17B11 (hydroxysteroid 17-beta dehydrogenase 11)
- CYB5R3 (cytochrome b5 reductase 3)
- LMLN (leishmanolysin like peptidase)
- LIPE (lipase E, hormone sensitive type)
- PNPLA7 (patatin like phospholipase domain containing 7)
- AUP1

Genes annotated directly: is active in, IBA | located in, IEA (20):
ABHD4 ABHD5 ACSL3 ACSL4 ADIG CIDEB DHRS3 LOC102156509 LOC119869267 LSS PLIN1 PLIN2 PLIN3 PNPLA1 PNPLA2 PNPLA3 PNPLA5 RDH10 SCCPDH SDR16C5

GO term: lipid droplet
An intracellular non-membrane-bounded organelle comprising a matrix of coalesced lipids surrounded by a phospholipid monolayer. May include associated proteins.
Identifier: GO:0005811
Synonyms: adiposome; lipid body; lipid particle
Parent terms: is a intracellular membraneless organelle
